GSK2603346A
Homo sapiens, Probes & Drugs

Targets (19):
- MAP4K1 (mitogen-activated protein kinase kinase kinase kinase 1): inhibitor; biochemical pActivity 5.87
- MAP3K2 (mitogen-activated protein kinase kinase kinase 2): inhibitor; biochemical pActivity 5.81
- EIF2AK3 (eukaryotic translation initiation factor 2 alpha kinase 3): biochemical pActivity 9.7
- EIF2AK1 (eukaryotic translation initiation factor 2 alpha kinase 1): inhibitor; biochemical pActivity 6.44
- MAP4K2 (mitogen-activated protein kinase kinase kinase kinase 2): inhibitor; biochemical pActivity 6.01
- MAP3K4 (mitogen-activated protein kinase kinase kinase 4): inhibitor; biochemical pActivity 5.86
- MAP4K3 (mitogen-activated protein kinase kinase kinase kinase 3): inhibitor; biochemical pActivity 6.2
- RAF1 (Raf-1 proto-oncogene, serine/threonine kinase): inhibitor; biochemical pActivity 5.9
- CAMK1G (calcium/calmodulin dependent protein kinase IG): inhibitor; biochemical pActivity 5.85
- NEK1 (NIMA related kinase 1): inhibitor; biochemical pActivity 6.3
- NEK2 (NIMA related kinase 2): inhibitor; biochemical pActivity 5.72
- PTK6 (protein tyrosine kinase 6): inhibitor; biochemical pActivity 6.0
- AURKB (aurora kinase B): inhibitor; biochemical pActivity 6.26
- PKMYT1 (protein kinase, membrane associated tyrosine/threonine 1): inhibitor; biochemical pActivity 5.77
- LATS1 (large tumor suppressor kinase 1): inhibitor; biochemical pActivity 5.77
- CDK10 (cyclin dependent kinase 10): inhibitor; biochemical pActivity 5.84
- ARAF (A-Raf proto-oncogene, serine/threonine kinase): inhibitor; biochemical pActivity 6.03
- MAP2K5 (mitogen-activated protein kinase kinase 5): inhibitor; biochemical pActivity 6.54
- FN3K (fructosamine 3 kinase): inhibitor; biochemical pActivity 5.94
